contractures, pterygia, and spondylocarpotarsal fusion syndrome 1A
Homo sapiens, Alliance of Genome Resources disease annotations

A contractures, pterygia, and spondylocarpotarsal fusion syndrome that is characterized by contractures of proximal and distal joints, pterygia involving the neck, axillae, elbows, and/or knees, as well as variable vertebral, carpal, and tarsal fusions and short stature and that has material_basis_in heterozygous mutation in the MYH3 gene on chromosome 17p13.

Identifier: DOID:0081321
Synonyms: autosomal dominant multiple pterygium syndrome; contractures, pterygia, and variable skeletal fusions syndrome 1A; CPSFS1A; CPSKF1A
Parent terms: is a autosomal dominant disease; is a contractures, pterygia, and spondylocarpotarsal fusion syndrome
Evidence codes: IAGP association of genotype and phenotype

Associated genes (1):
- MYH3 (myosin heavy chain 3): implicated, IAGP
